Organism: Mus musculus
Source: miEAA, GO Annotations indirect mature

microRNAs (16):
mmu-miR-30e-5p, mmu-miR-466a-5p, mmu-miR-466p-5p, mmu-miR-297a-5p, mmu-miR-297c-5p, mmu-miR-425-5p, mmu-miR-205-5p, mmu-miR-7b-5p, mmu-miR-1187, mmu-miR-466e-5p, mmu-miR-878-5p, mmu-miR-297b-5p, mmu-miR-150-5p, mmu-miR-511-3p, mmu-miR-1198-5p, mmu-miR-541-5p

microRNA set: regulation of dopamine receptor signaling pathway (GO:0060159)
